Disease: Persistent Cloaca
Species: Mus musculus
Database: Rat Genome Database disease ontology annotations
Description: Developmental anomaly in which the vagina, bladder, and rectum fuse resulting in a common channel. (HP)
Identifier: DOID:9005351
Synonyms: anal and urogenital canal fusion; anal fusion; cloaca malformation
Parent terms: is a Anorectal Malformations
Evidence codes: IMP mutant phenotype; ISO sequence orthology

Genes annotated directly (1):
- Shh (sonic hedgehog signaling molecule): IMP PMID:24524909; ISO PMID:24524909
